Organism: Macaca mulatta
Source: Gene Ontology annotations
Aspect: molecular function
Evidence codes: IBA biological aspect of ancestor; IEA electronic annotation

Genes annotated directly: enables, IBA; IEA (4):
NSUN2, NSUN3, NSUN6, TRDMT1

GO term: tRNA (cytidine-N5)-methyltransferase activity
Catalysis of the reaction: a cytidine in tRNA + S-adenosyl-L-methionine = a 5-methylcytidine in tRNA + S-adenosyl-L-homocysteine + H+. This modification can occur on several residues, including cytidine(34), cytidine(40), cytidine(48), and cytidine(49).
Identifier: GO:0016428
Synonyms: tRNA (cytidine-5-)-methyltransferase activity; tRNA (cytosine-5-)-methyltransferase activity
Parent terms: is a tRNA (cytidine) methyltransferase activity
